Compounds and their targets, DrugCentral
Organism: Trypanosoma brucei

incadronic acid: Vacuolar-type proton translocating pyrophosphatase 1 (PPase1; pIC50 4.35; unclassified)
prasterone: Glucose-6-phosphate 1-dehydrogenase (g6pd; pKi 5.96; enzyme)
roflumilast: Phosphodiesterase (PDEB1; pKi 5.5; enzyme)
